Organism: Homo sapiens
Source: Human Phenotype Ontology gene annotations

Genes with this phenotype in their diseases (23):
- ALPK3 (alpha kinase 3): cardiomyopathy, familial hypertrophic 27 (OMIM:618052, 3/3)
- CLN3 (CLN3 lysosomal/endosomal transmembrane protein, battenin): neuronal ceroid lipofuscinosis 3 (OMIM:204200)
- DES (desmin): Desminopathy (ORPHA:98909, frequent)
- FHOD3 (formin homology 2 domain containing 3): cardiomyopathy, familial hypertrophic, 28 (OMIM:619402, 4/41)
- FXN (frataxin): Friedreich ataxia 2 (OMIM:601992)
- MT-CO1 (mitochondrially encoded cytochrome c oxidase I): MELAS (ORPHA:550, occasional)
- MT-CO2 (mitochondrially encoded cytochrome c oxidase II): MELAS (ORPHA:550, occasional)
- MT-CO3 (mitochondrially encoded cytochrome c oxidase III): MELAS (ORPHA:550, occasional)
- MT-ND1 (mitochondrially encoded NADH dehydrogenase 1): MELAS (ORPHA:550, occasional)
- MT-ND4 (mitochondrially encoded NADH dehydrogenase 4): MELAS (ORPHA:550, occasional)
- MT-ND5 (mitochondrially encoded NADH dehydrogenase 5): MELAS (ORPHA:550, occasional)
- MT-ND6 (mitochondrially encoded NADH dehydrogenase 6): MELAS (ORPHA:550, occasional)
- MT-TF (mitochondrially encoded tRNA phenylalanine): MELAS (ORPHA:550, occasional)
- MT-TH (mitochondrially encoded tRNA histidine): MELAS (ORPHA:550, occasional)
- MT-TL1 (mitochondrially encoded tRNA leucine 1 (UUA/G)): MELAS (ORPHA:550, occasional)
- MT-TQ (mitochondrially encoded tRNA glutamine): MELAS (ORPHA:550, occasional)
- MT-TS1 (mitochondrially encoded tRNA serine 1 (UCN)): MELAS (ORPHA:550, occasional)
- MT-TS2 (mitochondrially encoded tRNA serine 2 (AGU/C)): MELAS (ORPHA:550, occasional)
- MT-TW (mitochondrially encoded tRNA tryptophan): MELAS (ORPHA:550, occasional)
- NDUFS4 (NADH:ubiquinone oxidoreductase subunit S4): mitochondrial complex I deficiency, nuclear type 1 (OMIM:252010, 1/2)
- TNNC1 (troponin C1, slow skeletal and cardiac type): hypertrophic cardiomyopathy 13 (OMIM:613243, 1/1)
- TRIM63 (tripartite motif containing 63): hypertrophic cardiomyopathy 31 (OMIM:621270, 8/16)
- TSFM (Ts translation elongation factor, mitochondrial): fatal mitochondrial disease due to combined oxidative phosphorylation defect type 3 (OMIM:610505, 1/2)

Phenotype: Concentric hypertrophic cardiomyopathy
Hypertrophic cardiomyopathy with an symmetrical and concentric pattern of hypertrophy.
Identifier: HP:0005157
Synonyms: Symmetric, concentric, hypertrophic cardiomyopathy
Parent terms: is a Hypertrophic cardiomyopathy
